Relations of Homo sapiens FGF8 in MSigDB transcription factor motif sets, through Pathway Commons

FGF8 has its expression controlled by CUX1; GTF3A; HMGA1; LMO2; ONECUT1; OR5I1; PAX4; PBX1; REPIN1; SRF; STAT4; STAT5A; STAT6; TCF3; TFAP4; ZEB1.